# mitochondrial inner membrane peptidase complex

Organism: Schizosaccharomyces pombe
Source: Gene Ontology annotations
Aspect: cellular component
Evidence codes: IBA biological aspect of ancestor; IEA electronic annotation

Protease complex of the mitochondrial inner membrane, consisting of at least two subunits, involved in processing of both nuclear- and mitochondrially-encoded proteins targeted to the intermembrane space.

Genes annotated directly (2):
- mmp1 (endopeptidase catalytic subunit): part of, IBA
- mmp2 (endopeptidase catalytic subunit): part of, IEA; IBA

Identifier: GO:0042720
Synonyms: mitochondrion inner membrane peptidase complex
Parent terms: is a inner mitochondrial membrane protein complex; is a serine-type endopeptidase complex
